GO term: ciliary transition zone assembly
Species: Homo sapiens
Database: Gene Ontology annotations
Description: The aggregation, arrangement and bonding together of a set of components to form a ciliary transition zone.
Identifier: GO:1905349
Synonyms: cilial transition zone assembly; cilial transition zone formation; ciliary transition zone formation; cilium transition zone assembly; cilium transition zone formation
Parent terms: is a cellular component assembly; part of cilium assembly
Aspect: biological process
Evidence codes: IBA biological aspect of ancestor; IMP mutant phenotype; TAS traceable author statement

Genes annotated directly (3):
- CCDC66 (coiled-coil domain containing 66): involved in, IMP PMID:36606424
- CEP290 (centrosomal protein 290): involved in, IBA
- RAB3IP (RAB3A interacting protein): involved in, TAS
